Aggressive Adult Non-Hodgkin Lymphoma
Homo sapiens, Harmonizome dataset DisGeNET Gene-Disease Associations

Link: https://www.disgenet.org/browser/0/1/0/C0677730
Set type: disease
Association: gene-disease associations curated from genetic association studies
Measurement: genetic association by data aggregation from genome-wide association and other genetic association studies

Genes (16):
- BCL2 (BCL2 apoptosis regulator)
- DDIT3 (DNA damage inducible transcript 3)
- KRT20 (keratin 20)
- CD44 (CD44 molecule (IN blood group))
- TNFRSF8 (TNF receptor superfamily member 8)
- AURKA (aurora kinase A)
- PDLIM7 (PDZ and LIM domain 7)
- IL10 (interleukin 10)
- CDKN2A (cyclin dependent kinase inhibitor 2A)
- ALK (ALK receptor tyrosine kinase)
- MYC (MYC proto-oncogene, bHLH transcription factor)
- CD19 (CD19 molecule)
- NPM1 (nucleophosmin 1)
- SMUG1 (single-strand-selective monofunctional uracil-DNA glycosylase 1)
- MS4A1 (membrane spanning 4-domains A1)
- CYLD (CYLD lysine 63 deubiquitinase)
